Organism: Homo sapiens
Source: miEAA, NPInter mature

microRNAs (50):
- hsa-miR-1-3p
- hsa-miR-1205
- hsa-miR-1207-3p
- hsa-miR-1257
- hsa-miR-1275
- hsa-miR-1285-3p
- hsa-miR-1293
- hsa-miR-1913
- hsa-miR-194-3p
- hsa-miR-199a-3p
- hsa-miR-199b-3p
- hsa-miR-205-3p
- hsa-miR-206
- hsa-miR-24-2-5p
- hsa-miR-299-3p
- hsa-miR-3121-3p
- hsa-miR-320e
- hsa-miR-324-3p
- hsa-miR-326
- hsa-miR-330-3p
- hsa-miR-335-3p
- hsa-miR-34a-3p
- hsa-miR-34b-3p
- hsa-miR-34c-3p
- hsa-miR-361-3p
- hsa-miR-377-3p
- hsa-miR-409-3p
- hsa-miR-4254
- hsa-miR-4259
- hsa-miR-4281
- hsa-miR-4284
- hsa-miR-4308
- hsa-miR-449a
- hsa-miR-449b-3p
- hsa-miR-449c-3p
- hsa-miR-504-5p
- hsa-miR-505-3p
- hsa-miR-520f-3p
- hsa-miR-571
- hsa-miR-577
- hsa-miR-583
- hsa-miR-605-5p
- hsa-miR-608
- hsa-miR-612
- hsa-miR-613
- hsa-miR-615-3p
- hsa-miR-629-3p
- hsa-miR-876-3p
- hsa-miR-892b
- hsa-miR-93-3p

microRNA set: MAP1A
